# MP_ABNORMAL_OBJECT_RECOGNITION_MEMORY

Organism: Mus musculus
Source: MSigDB 2026.2.Mm, Mammalian Phenotype Ontology

anomaly in the ability to recognize objects that the animal has previously encountered; recognition is measured by relative amount of time exploring objects, which should decrease upon subsequent or multiple presentations of the same object when presented with novel objects at the same time

Members (93):
- Adcy3 (adenylate cyclase 3)
- Adnp (activity-dependent neuroprotective protein)
- Agtpbp1 (ATP/GTP binding protein 1)
- App (amyloid beta precursor protein)
- Arc (activity regulated cytoskeletal-associated protein)
- Arid1b (AT-rich interaction domain 1B)
- Asns (asparagine synthetase)
- Atp1a3 (ATPase, Na+/K+ transporting, alpha 3 polypeptide)
- Atp6v1b2 (ATPase, H+ transporting, lysosomal V1 subunit B2)
- Auts2 (autism susceptibility candidate 2)
- Baiap2 (brain-specific angiogenesis inhibitor 1-associated protein 2)
- Bex3 (brain expressed X-linked 3)
- Braf (B-Raf proto-oncogene, serine/threonine kinase)
- Brd7 (bromodomain containing 7)
- Cacnb3 (calcium channel, voltage-dependent, beta 3 subunit)
- Calhm2 (calcium homeostasis modulator family member 2)
- Camk2a (calcium/calmodulin-dependent protein kinase II alpha)
- Camk2b (calcium/calmodulin-dependent protein kinase II, beta)
- Capza2 (capping actin protein of muscle Z-line subunit alpha 2)
- Carf (calcium response factor)
- Ccdc88a (coiled coil domain containing 88A)
- Crebbp (CREB binding protein)
- Cry1 (cryptochrome circadian regulator 1)
- Csk (c-src tyrosine kinase)
- Csmd3 (CUB and Sushi multiple domains 3)
- Dcaf11 (DDB1 and CUL4 associated factor 11)
- Dcdc2a (doublecortin domain containing 2a)
- Dipk1c (divergent protein kinase domain 1C)
- Dtnbp1 (dystrobrevin binding protein 1)
- Egr1 (early growth response 1)
- Ehmt1 (euchromatic histone methyltransferase 1)
- Fmr1 (fragile X messenger ribonucleoprotein 1)
- Foxo6 (forkhead box O6)
- Fzr1 (fizzy and cell division cycle 20 related 1)
- Gabbr1 (gamma-aminobutyric acid type B receptor subunit 1)
- Gal (galanin and GMAP prepropeptide)
- Git1 (GIT ArfGAP 1)
- Gnai1 (G protein subunit alpha i1)
- Gria4 (glutamate receptor, ionotropic, AMPA4 (alpha 4))
- Hfe (homeostatic iron regulator)
- Il6 (interleukin 6)
- Itm2b (integral membrane protein 2B)
- Jade2 (jade family PHD finger 2)
- Kansl1 (KAT8 regulatory NSL complex subunit 1)
- Kcnh3 (potassium voltage-gated channel, subfamily H (eag-related), member 3)
- Kcnn2 (potassium intermediate/small conductance calcium-activated channel, subfamily N, member 2)
- Kif17 (kinesin family member 17)
- Kif4 (kinesin family member 4)
- Kl (klotho)
- Kmt2d (lysine (K)-specific methyltransferase 2D)
- Lzts1 (leucine zipper, putative tumor suppressor 1)
- Mapt (microtubule-associated protein tau)
- Mecp2 (methyl CpG binding protein 2)
- Nat8l (N-acetyltransferase 8-like)
- Ncor1 (nuclear receptor co-repressor 1)
- Ncs1 (neuronal calcium sensor 1)
- Ngf (nerve growth factor)
- Nhlrc1 (NHL repeat containing 1)
- Nos3 (nitric oxide synthase 3, endothelial cell)
- Npc1 (NPC intracellular cholesterol transporter 1)
- Npy2r (neuropeptide Y receptor Y2)
- Nqo2 (N-ribosyldihydronicotinamide quinone reductase 2)
- Nsmf (NMDA receptor synaptonuclear signaling and neuronal migration factor)
- Pcdh9 (protocadherin 9)
- Pde4b (phosphodiesterase 4B, cAMP specific)
- Phf6 (PHD finger protein 6)
- Prickle1 (prickle planar cell polarity protein 1)
- Prrt1 (proline-rich transmembrane protein 1)
- Rbfox3 (RNA binding protein, fox-1 homolog (C. elegans) 3)
- Rgs14 (regulator of G-protein signaling 14)
- Rimkla (ribosomal modification protein rimK-like family member A)
- Rogdi (rogdi homolog)
- Shank3 (SH3 and multiple ankyrin repeat domains 3)
- Slc17a7 (solute carrier family 17 (sodium-dependent inorganic phosphate cotransporter), member 7)
- Slc18a1 (solute carrier family 18 (vesicular monoamine), member 1)
- Slc18a3 (solute carrier family 18 (vesicular monoamine), member 3)
- Slc6a1 (solute carrier family 6 (neurotransmitter transporter, GABA), member 1)
- Slc6a8 (solute carrier family 6 (neurotransmitter transporter, creatine), member 8)
- Slc8a2 (solute carrier family 8 (sodium/calcium exchanger), member 2)
- Slc9a5 (solute carrier family 9 (sodium/hydrogen exchanger), member 5)
- Snap25 (synaptosomal-associated protein 25)
- Sorbs2 (sorbin and SH3 domain containing 2)
- Sorl1 (sortilin-related receptor, LDLR class A repeats-containing)
- Srcin1 (SRC kinase signaling inhibitor 1)
- Supt16 (SPT16, facilitates chromatin remodeling subunit)
- Tafa2 (TAFA chemokine like family member 2)
- Tardbp (TAR DNA binding protein)
- Thra (thyroid hormone receptor alpha)
- Tmprss9 (transmembrane protease, serine 9)
- Tnik (TRAF2 and NCK interacting kinase)
- Wasf1 (WASP family, member 1)
- Ywhaz (tyrosine 3-monooxygenase/tryptophan 5-monooxygenase activation protein, zeta polypeptide)
- Zbtb20 (zinc finger and BTB domain containing 20)

Exact source: MP:0001458
